microRNA set: SNRNP48
Species: Homo sapiens
Database: miEAA, NPInter mature

microRNAs (13):
hsa-miR-106b-3p hsa-miR-1283 hsa-miR-145-3p hsa-miR-192-3p hsa-miR-20b-3p hsa-miR-4284 hsa-miR-466 hsa-miR-483-3p hsa-miR-543 hsa-miR-548d-3p hsa-miR-551b-3p hsa-miR-590-3p hsa-miR-643
